Organism: Homo sapiens
Source: Harmonizome dataset DisGeNET Gene-Disease Associations
Set type: disease
Association: gene-disease associations curated from genetic association studies
Measurement: genetic association by data aggregation from genome-wide association and other genetic association studies

Genes (9):
- CD151 (CD151 molecule (Raph blood group))
- CFAP276 (cilia and flagella associated protein 276)
- DKC1 (dyskerin pseudouridine synthase 1)
- GSTP1 (glutathione S-transferase pi 1)
- MEN1 (menin 1)
- MGMT (O-6-methylguanine-DNA methyltransferase)
- PTEN (phosphatase and tensin homolog)
- RET (ret proto-oncogene)
- TSPAN4 (tetraspanin 4)

Set: Adult Anaplastic Ependymoma
Link: https://www.disgenet.org/browser/0/1/0/C0280787
